Set: urogenital tuberculosis
Species: Homo sapiens
Database: Harmonizome dataset DISEASES Text-mining Gene-Disease Association Evidence Scores
Description: An extrapulmonary tuberculosis that is located_in urogenital system. (Human Disease Ontology, DOID_2149)
Set type: disease
Association: gene-disease associations from automated text-mining of biomedical literature
Measurement: association by text-mining

Genes (29):
SLC35A2, ZNF436, XCL1, GATM, ANGPTL7, ZNF77, CFD, B2M, REN, AVP, LYZ, PER2, PER1, MRAP, CRP, CP, BRCA2, BRCA1, AFP, ERBB2, KLK3, POMC, ALPG, ALPP, ALPL,
EDN1, GGT1, BCHE, TP53
